MP_ABSENT_EYE_ANTERIOR_CHAMBER
Mus musculus, MSigDB 2026.2.Mm, Mammalian Phenotype Ontology

absence of the space in the eye, filled with aqueous humor, and bounded anteriorly by the cornea and a small portion of the sclera and posteriorly by a small portion of the ciliary body, the iris, and part of the crystalline lens

Exact source: MP:0010709

Members (6):
- Foxc1 (forkhead box C1)
- Pax6 (paired box 6)
- Pitx2 (paired-like homeodomain transcription factor 2)
- Pxdn (peroxidasin)
- Tgfa (transforming growth factor alpha)
- Tgfb2 (transforming growth factor, beta 2)
